spectrin
Gallus gallus, Gene Ontology annotations

Membrane associated dimeric protein (240 and 220 kDa) of erythrocytes. Forms a complex with ankyrin, actin and probably other components of the membrane cytoskeleton, so that there is a mesh of proteins underlying the plasma membrane, potentially restricting the lateral mobility of integral proteins.

Identifier: GO:0008091
Parent terms: is a protein-containing complex; part of cortical actin cytoskeleton
Aspect: cellular component
Evidence codes: IEA electronic annotation

Genes annotated directly: part of, IEA (4):
SPTB, SPTBN1, PRKCB, SPTBN2
